Organism: Canis lupus familiaris
Source: Gene Ontology annotations
Aspect: molecular function
Evidence codes: IBA biological aspect of ancestor; IEA electronic annotation

Genes annotated directly (3):
- PM20D2 (peptidase M20 domain containing 2): enables, IEA; IBA
- CNDP2: enables, IEA; IBA
- DPEP2: enables, IEA; IBA

Genes annotated directly: enables, IEA (5):
CNDP1 DPEP1 SCRN1 SCRN2 SCRN3

Shown not to apply (1):
- LOC489748: enables, IBA

Further genes annotated to more specific terms (4):
ACE, ADAM10, CPQ, PEPD

GO term: dipeptidase activity
Catalysis of the hydrolysis of a dipeptide.
Identifier: GO:0016805
Parent terms: is a exopeptidase activity
Child terms with annotated genes: metallodipeptidase activity (7); proline dipeptidase activity (1)
